GO term: positive regulation of cellular response to macrophage colony-stimulating factor stimulus
Species: Gallus gallus
Database: Gene Ontology annotations
Description: Any process that activates or increases the frequency, rate or extent of cellular response to macrophage colony-stimulating factor stimulus.
Identifier: GO:1903974
Synonyms: positive regulation of cellular response to M-CSF stimulus; positive regulation of cellular response to macrophage colony-stimulating factor; up regulation of cellular response to M-CSF stimulus; up regulation of cellular response to macrophage colony-stimulating factor; up regulation of cellular response to macrophage colony-stimulating factor stimulus; up-regulation of cellular response to M-CSF stimulus
Parent terms: is a positive regulation of response to macrophage colony-stimulating factor; is a regulation of cellular response to macrophage colony-stimulating factor stimulus
Regulates: positively regulates cellular response to macrophage colony-stimulating factor stimulus
Aspect: biological process
Evidence codes: IEA electronic annotation

Genes annotated directly (1):
- TLR4 (toll like receptor 4): involved in, IEA
